Gene list: Hemangiosarcoma
Species: Homo sapiens
Database: Enrichr library DisGeNET
Set type: genes associated with a disease
Resource: https://www.disgenet.org

Genes (86):
HIF1A VEGFC ERBB2 MAPK1 PECAM1 CD34 THBS1 NUP160 PDK1 WT1 JUN POT1 PIK3CB SLC29A1 ANGPT2 PIK3CD NRAS NOS3 KDR HRAS CCND1 PIK3CA CD163 KIT VHL
GJA4 ERG PIK3CG CTNNB1 TEK PTPRB MDM2 RET RPS6 CXCL10 UBASH3B EFNA3 MIR17HG BRCA2 CCL7 MMP9 E2F3 MTOR ERAS AKT1 WNT1 TERT SMAD2 PTEN RAF1
CDKN2C FLT1 SERPINE1 XPC SLC43A3 HGF TFE3 ANXA2 ARG1 ATRX LIAS MET PROX1 COX8A COL18A1 PDX1 KRAS PRRX2 CSF3 CIC VWF BRAF TP53 TIE1 MYC
VEGFA PRDX2 EMCN CRKL PLCG1 MAML1 MIR210 NOTCH1 ANXA6 FLT4 CDKN2A
